# ABO blood group biosynthesis

Organism: Homo sapiens
Source: miEAA, miRPathDB Reactome mature

microRNAs (2):
hsa-miR-3176, hsa-miR-3922-3p
